Organism: Homo sapiens
Source: miEAA, miRTarBase mature

microRNAs (91):
- hsa-miR-298
- hsa-miR-939-5p
- hsa-miR-100-5p
- hsa-miR-5701
- hsa-miR-4446-5p
- hsa-miR-589-3p
- hsa-miR-26a-1-3p
- hsa-miR-5189-5p
- hsa-miR-6731-3p
- hsa-miR-1224-3p
- hsa-miR-6838-5p
- hsa-miR-767-5p
- hsa-miR-661
- hsa-miR-4709-5p
- hsa-miR-525-5p
- hsa-miR-2278
- hsa-miR-6720-5p
- hsa-miR-193b-3p
- hsa-miR-508-5p
- hsa-miR-6501-3p
- hsa-miR-16-5p
- hsa-miR-4485-5p
- hsa-miR-4252
- hsa-miR-3130-3p
- hsa-miR-9500
- hsa-miR-500b-3p
- hsa-miR-6511a-5p
- hsa-miR-491-5p
- hsa-miR-4482-3p
- hsa-miR-1343-5p
- hsa-miR-4661-3p
- hsa-miR-532-3p
- hsa-miR-514b-5p
- hsa-miR-6763-5p
- hsa-miR-6731-5p
- hsa-miR-593-5p
- hsa-miR-615-3p
- hsa-miR-6130
- hsa-miR-4698
- hsa-miR-3150a-3p
- hsa-miR-6127
- hsa-miR-513c-5p
- hsa-miR-4510
- hsa-miR-766-3p
- hsa-miR-934
- hsa-miR-7703
- hsa-miR-6760-5p
- hsa-miR-195-5p
- hsa-miR-15b-5p
- hsa-miR-3714
- hsa-miR-3184-3p
- hsa-miR-6873-5p
- hsa-miR-2054
- hsa-miR-6512-3p
- hsa-miR-497-5p
- hsa-miR-3175
- hsa-miR-3662
- hsa-miR-6133
- hsa-miR-4733-5p
- hsa-miR-26a-2-3p
- hsa-miR-3646
- hsa-miR-6814-5p
- hsa-miR-1285-3p
- hsa-miR-1910-3p
- hsa-miR-424-5p
- hsa-miR-633
- hsa-miR-421
- hsa-miR-138-1-3p
- hsa-miR-383-5p
- hsa-miR-3187-5p
- hsa-miR-6084
- hsa-miR-15a-5p
- hsa-miR-6860
- hsa-miR-198
- hsa-miR-4286
- hsa-miR-6129
- hsa-miR-612
- hsa-miR-6849-3p
- hsa-miR-3679-3p
- hsa-miR-2355-5p
- hsa-miR-6825-5p
- hsa-miR-627-3p
- hsa-miR-150-5p
- hsa-miR-939-3p
- hsa-miR-7159-3p
- hsa-miR-4793-3p
- hsa-miR-8085
- hsa-miR-5694
- hsa-miR-520a-5p
- hsa-miR-3663-3p
- hsa-miR-718

microRNA set: GOSR1
